# positive regulation of lymphocyte proliferation

Organism: Mus musculus
Source: Gene Ontology annotations
Aspect: biological process
Evidence codes: IEA electronic annotation; IMP mutant phenotype; ISO sequence orthology; ISS sequence or structural similarity

Any process that activates or increases the rate or extent of lymphocyte proliferation.

Genes annotated directly (10):
- Csf1r (colony stimulating factor 1 receptor): involved in, ISO
- Fgf10 (fibroblast growth factor 10): involved in, IEA; ISO
- Il12a (interleukin 12a): involved in, IEA; ISO
- Il12b (interleukin 12b): involved in, IEA; ISO
- Mpl (Mpl proto-oncogene, thrombopoietin receptor): involved in, ISO
- Myd88 (myeloid differentiation primary response gene 88): acts upstream of or within, IMP PMID:10607756
- Tac1 (tachykinin 1): involved in, ISO
- Tacr1 (tachykinin receptor 1): involved in, ISO; IEA
- Tlr4 (toll-like receptor 4): acts upstream of or within, IMP (positively regulates lymphocyte proliferation) PMID:10607756
- Zfp335 (zinc finger protein 335): involved in, ISS; IEA; ISO

Further genes annotated to more specific terms (144):
Zap70, Ighd, Slc7a1, Vcam1, Cd244a, Adk, Stat5a, Gpam, Pdcd1lg2, Jak2, Cd59a, Hes1, Il15, Efnb1, Carmil2, Ccr7, Cd4, Il23a, Peli1, Ccl19, Nr5a2, Cd40, Zp3, Pycard, Cd86,
Il12rb1, Irgm1, Itgal, Hmgb1, Cd38, Cd1d1, Bcl6, Nfatc2, Il21, Tlr9, Slamf1, Cd274, Atad5, Cd59b, Shh, Spta1, Il6, Spn, Dnaja3, Irs2, Coro1a, Cd276, Cd55b, Bmi1, Fadd,
Selenok, Il4, Tnfsf13b, Il1b, Clcf1, Bcl2, Tcf3, Gpr183, Il23r, Cd320, Mif, Igf1, Pnp, Cd24a, Btk, Il5, Il2ra, Cd28, Tyk2, Syk, Il18, Rasal3, Cd209a, Ticam1, Blm,
Tnfsf13, Cd80, Ccdc88b, Card11, Tnfsf9, H2-DMb1, Il13, Cd46, Il7, Prkcq, H2-DMb2, Il6st, Btnl2, Tnfrsf13c, Jak3, Prlr, Nck1, Ifng, Ephb2, Ccr2, Chrnb2, Tfrc, Cd40lg, Vtcn1, Tgfbr2,
Dhps, Ada, Il2, Icosl, Tnfrsf4, Havcr2, Ccl5, Ripk2, Foxp3, Cdkn1a, Ptprc, Slc4a1, Il12rb2, Xcl1, Slc39a10, Igfbp2, Il1a, Vav3, Sash3, Rps3, Mef2c, Igf2, Tnfsf4, Nck2, Epo,
Ptpn22, Ighm, Wnt3a, Cd81, Cd6, Lep, Cd209c, Traf6, Aif1, Cd74, Nckap1l, Stat5b, Cd55, Ager, Cd209e, Ppp3ca, Cd3e, Anxa1, Tirap

Identifier: GO:0050671
Synonyms: up regulation of lymphocyte proliferation; up-regulation of lymphocyte proliferation; upregulation of lymphocyte proliferation
Parent terms: is a positive regulation of mononuclear cell proliferation; is a regulation of lymphocyte proliferation; is a positive regulation of lymphocyte activation
Regulates: positively regulates lymphocyte proliferation
Child terms with annotated genes: positive regulation of B cell proliferation (49); positive regulation of natural killer cell proliferation (11); positive regulation of T cell proliferation (112)
